# positive regulation of granulosa cell apoptotic process

Organism: Rattus norvegicus
Source: Gene Ontology annotations
Aspect: biological process
Evidence codes: IDA direct assay; ISO sequence orthology

Any process that activates or increases the frequency, rate or extent of granulosa cell apoptotic process.

Genes annotated directly (2):
- Sirt1 (sirtuin 1): involved in, ISO
- Bad (BCL2-associated agonist of cell death): involved in, IDA PMID:9389536

Identifier: GO:1904710
Synonyms: positive regulation of granulosa cell of ovary apoptotic process; up regulation of granulosa cell apoptotic process; up regulation of granulosa cell of ovary apoptotic process; up-regulation of granulosa cell apoptotic process; up-regulation of granulosa cell of ovary apoptotic process; upregulation of granulosa cell apoptotic process
Parent terms: is a positive regulation of epithelial cell apoptotic process; is a regulation of granulosa cell apoptotic process
Regulates: positively regulates granulosa cell apoptotic process
